Disease: keratosis pilaris atrophicans
Species: Caenorhabditis elegans
Database: Alliance of Genome Resources disease annotations
Description: An ichthyosis that is characterized by perifollicular keratosis and inflammation that progresses to atrophy and scarring of the facial skin.
Identifier: DOID:0080751
Synonyms: KPA
Parent terms: is a autosomal recessive disease; is a ichthyosis
Child terms with annotated genes: keratosis follicularis spinulosa decalvans (3)
Evidence codes: IEA electronic annotation

Associated genes (1):
- lrp-2 (EGF-like domain-containing protein): implicated via orthology, IEA based on LRP1 (Hsa)

Further genes annotated to more specific terms (3):
Y56A3A.2 gna-2 gna-1
